Pathway: BIOCARTA_TALL1_PATHWAY
Species: Homo sapiens
Database: MSigDB C2, Enrichment Map gene sets

Genes (15):
- NFKB1 (nuclear factor kappa B subunit 1)
- RELA (RELA proto-oncogene, NF-kB subunit)
- TNFRSF13C (TNF receptor superfamily member 13C)
- MAPK8 (mitogen-activated protein kinase 8)
- TRAF3 (TNF receptor associated factor 3)
- TRAF2 (TNF receptor associated factor 2)
- CHUK (component of inhibitor of nuclear factor kappa B kinase complex)
- TNFSF12-TNFSF13 (TNFSF12-TNFSF13 readthrough)
- TNFSF13 (TNF superfamily member 13)
- MAPK14 (mitogen-activated protein kinase 14)
- TNFSF12 (TNF superfamily member 12)
- TNFRSF17 (TNF receptor superfamily member 17)
- TNFSF13B (TNF superfamily member 13b)
- TRAF6 (TNF receptor associated factor 6)
- MAP3K14 (mitogen-activated protein kinase kinase kinase 14)
